Structure: presumptive embryonic/larval digestive system
Species: Drosophila melanogaster
Database: Alliance of Genome Resources curated wild-type expression
Description: The sum of all the structures in the embryo that will develop into the embryonic/larval digestive system.
Identifier: FBbt:00000438
Parent terms: is a presumptive embryonic/larval system
Child terms with annotated genes: stomodeum (66); embryonic foregut (703); embryonic proventriculus (375); embryonic/larval midgut primordium (1419); embryonic hindgut (980)
Further genes annotated only to more specific terms: 2250

Genes expressed here (8):
- CG6712 (uncharacterized protein): (embryonic stage, northern) PMID:10906465
- Fas2 (Fasciclin 2): (embryonic stage 17, in situ reporter) PMID:26053861; (embryonic stage 11, in situ reporter) PMID:26053861; 6 more
- Axud1 (AXIN1 up-regulated 1): (embryonic stage 7, RNA in situ) PMID:19084594
- Sps2 (Selenophosphate synthetase 2): (embryonic stage 13, northern) PMID:11258485
- hth (homothorax): (embryonic stage, in situ reporter) PMID:12324945
- Ndg (Nidogen): (embryonic stage 14, immunohistochemistry) PMID:30567930
- amon (amontillado): (embryonic stage 17, northern) PMID:10436051
- da (daughterless): (embryonic stage, immunohistochemistry) PMID:7600969
